Gene set: SPACA6P-AS
Species: Homo sapiens
Database: Enrichr library lncHUB lncRNA Co-Expression
Set type: genes whose expression correlates most with the named gene across public RNA-seq samples
Resource: https://amp.pharm.mssm.edu/lnchub/

Genes (100):
MSANTD2, PARP6, SYNGAP1, POGZ, OR11H12, ZNF471, ZMYM3, UBN2, ATN1, ZNF621, RNPC3, CBX5, SMARCD3, ARMCX4, STK36, ZNF512, GATAD2B, VN1R1, TAS2R4, SRGAP1, ZNF248, ZNF177, FAM227A, OCLM, SPIN2A,
KMT2E, PRSS48, FBXL2, ZNF83, GPR52, SPACA6, INTU, ATXN2, OR52B6, GPR21, CNOT4, L3MBTL1, CDR1, PRPF40B, KMT2C, ZNF334, ZNF641, OR11H1, RIC3, KIAA1328, ZNF528, ZNF337, ZSCAN30, ZNF454, YJEFN3,
ZNF785, TLCD5, CENATAC, SPDYE16, ZNF667, GPR173, ZBED8, TRPC1, NPIPA9, NPIPA5, SETD5, NRSN2, ZFP3, PRRT2, DSPP, ZFHX2, ZNF382, ZNF483, BTBD19, TRIM52, ZNF160, PHF21A, DMTF1, NPIPA8, ZNF251,
ZBTB46, TTLL3, TNRC6A, ZNF559-ZNF177, OR5P2, PBOV1, LOC102723451, MBD5, ZNF529, ZNF665, ETDC, C21orf140, ZFP28, ZNF605, ZNF397, ZNF135, ZNF793, ZNF585B, PBX2, ZNF84, ZNF418, DYNC2I1, NPIPA7, ZNF419, ZNF415
